Organism: Rattus norvegicus
Source: Reactome, Enrichment Map gene sets
Note: members projected from human orthologs

Genes (42):
Rasal2 Kif14 Vangl1 Pik3r1 Ubxn11 Ptpn13 Dst Plxna1 Rras2 Dsp Flot2 Vangl2 Sack1b Rbmx Cpd Frs3 Stmn2 Depdc1b Fam135a Ankrd26 Stip1 Pik3r2 Pkp4 Muc13 Aldh3a2
Epha2 Dlg5 Arhgap5 Rbm39 Plekhg5 Cav1 Grb7 Tfrc Kidins220 Epsti1 Rnd1 Ccdc88a Tmem59 Frs2 Txnl1 Wdr6 Arhgap35

Pathway: RND1 GTPase cycle
Identifier: R-RNO-9696273.1
